Organism: Mus musculus
Source: miEAA, miRPathDB GO Biological process mature

microRNAs (6):
mmu-miR-3073a-3p, mmu-miR-466o-5p, mmu-miR-466c-5p, mmu-miR-3074-1-3p, mmu-miR-27a-5p, mmu-miR-466b-5p

microRNA set: calcium ion homeostasis
